negative regulation of glucose import (GO:0046325)
Mus musculus, miEAA, GO Annotations indirect mature

microRNAs (44):
mmu-let-7c-5p, mmu-miR-1192, mmu-miR-122-5p, mmu-miR-124-3p, mmu-miR-125b-1-3p, mmu-miR-125b-5p, mmu-miR-136-5p, mmu-miR-149-5p, mmu-miR-155-5p, mmu-miR-15a-5p, mmu-miR-17-5p, mmu-miR-181a-5p, mmu-miR-19a-3p, mmu-miR-19b-3p, mmu-miR-216a-5p, mmu-miR-223-3p, mmu-miR-26a-5p, mmu-miR-296-3p, mmu-miR-297b-3p, mmu-miR-298-5p, mmu-miR-301b-3p, mmu-miR-3086-3p, mmu-miR-30e-5p, mmu-miR-34b-5p, mmu-miR-351-5p,
mmu-miR-362-5p, mmu-miR-425-5p, mmu-miR-449a-5p, mmu-miR-451a, mmu-miR-466a-3p, mmu-miR-466d-3p, mmu-miR-466e-3p, mmu-miR-466n-3p, mmu-miR-467g, mmu-miR-495-3p, mmu-miR-504-5p, mmu-miR-5101, mmu-miR-669f-3p, mmu-miR-669m-3p, mmu-miR-709, mmu-miR-741-3p, mmu-miR-758-3p, mmu-miR-7b-5p, mmu-miR-9-5p
